Organism: Homo sapiens
Source: DisGeNET, all sources
Class: Neoplastic Process

Score below 0.1, mostly text-mined (59):
- KLK3 (kallikrein related peptidase 3)
- AR (androgen receptor)
- CAV1 (caveolin 1)
- MMP16 (matrix metallopeptidase 16)
- PLAG1 (PLAG1 zinc finger)
- PROS1 (protein S)
- NPEPPS (aminopeptidase puromycin sensitive)
- PSAT1 (phosphoserine aminotransferase 1)
- CPA4 (carboxypeptidase A4)
- AKT1 (AKT serine/threonine kinase 1)
- BGN (biglycan)
- RUNX2 (RUNX family transcription factor 2)
- CENPF (centromere protein F)
- CSF1 (colony stimulating factor 1)
- CYP17A1 (cytochrome P450 family 17 subfamily A member 1)
- DSG2 (desmoglein 2)
- EGF (epidermal growth factor)
- EGFR (epidermal growth factor receptor)
- EPHB2 (EPH receptor B2)
- ERCC1 (ERCC excision repair 1, endonuclease non-catalytic subunit)
- ESR1 (estrogen receptor 1)
- ESR2 (estrogen receptor 2)
- ETV1 (ETS variant transcription factor 1)
- ETV4 (ETS variant transcription factor 4)
- FOLH1 (folate hydrolase 1)
- GATA2 (GATA binding protein 2)
- GATM (glycine amidinotransferase)
- HPN (hepsin)
- CXCL8 (C-X-C motif chemokine ligand 8)
- KIF11 (kinesin family member 11)
- MT-ATP6 (mitochondrially encoded ATP synthase 6)
- MYC (MYC proto-oncogene, bHLH transcription factor)
- ODC1 (ornithine decarboxylase 1)
- MAPK1 (mitogen-activated protein kinase 1)
- PTEN (phosphatase and tensin homolog)
- PTPN12 (protein tyrosine phosphatase non-receptor type 12)
- SATB1 (SATB homeobox 1)
- CCL2 (C-C motif chemokine ligand 2)
- SFRP4 (secreted frizzled related protein 4)
- SIGLEC1 (sialic acid binding Ig like lectin 1)
- SOD2 (superoxide dismutase 2)
- SOS1 (SOS Ras/Rac guanine nucleotide exchange factor 1)
- TERT (telomerase reverse transcriptase)
- TP53 (tumor protein p53)
- TNFSF12 (TNF superfamily member 12)
- MAGI2 (membrane associated guanylate kinase, WW and PDZ domain containing 2)
- THOC1 (THO complex subunit 1)
- PPARGC1A (PPARG coactivator 1 alpha)
- MGLL (monoglyceride lipase)
- SENP1 (SUMO specific peptidase 1)
- TNFRSF12A (TNF receptor superfamily member 12A)
- HES6 (hes family bHLH transcription factor 6)
- KLK15 (kallikrein related peptidase 15)
- FAM13C (family with sequence similarity 13 member C)
- CAVIN1 (caveolae associated protein 1)
- MIR34B (microRNA 34b)
- TNFSF12-TNFSF13 (TNFSF12-TNFSF13 readthrough)
- MIR615 (microRNA 615)
- MIR2909 (microRNA 2909)

Disease: Prostate Cancer, Hereditary, 7
UMLS: C1853195
